FAR/SIP/STRIPAK complex
Candidozyma auris, Gene Ontology annotations

A conserved protein phosphatase type 2A complex which contains a protein phosphatase type 2A, a protein phosphatase regulatory subunit, a striatin, an FHA domain protein and other subunits (at least six proteins). In fission yeast this complex negatively regulate the septation initiation network at the spindle pole body.

Identifier: GO:0090443
Synonyms: SIN inhibitory phosphatase (SIP) complex; SIN inhibitory phosphatase complex; SIP complex; striatin interacting phosphatase and kinase complex
Parent terms: is a protein-containing complex
Aspect: cellular component
Evidence codes: IEA electronic annotation

Genes annotated directly (2):
- B9J08_001230: part of, IEA
- B9J08_001038: part of, IEA
